Organism: Homo sapiens
Source: Enrichr library Rummagene signatures
Set type: gene sets mined from supplementary tables of open-access papers
Resource: https://rummagene.com/

Labelled up (16):
RAB23 RAB11FIP5 MBOAT7 GPRC5C ATP8B1 LRFN3 KIF16B NEK6 RANBP3L VAT1 GAN ARHGEF10L RIMS3 RALBP1 SLC6A6 LPIN2

Set: PMC9538974-JCB 202111137 TableS3.xlsx-AD16 EX527 Up Genes GO BP-Unnamed 141
Study: PMC9538974
